CCT7 (Homo sapiens): relations recorded in MSigDB transcription factor motif sets

CCT7 has its expression controlled by ATP12A; ELK1; GABPA; GABPB2; MEIS1; SP1; SPI1; VDR.